301836-41-9
Homo sapiens, DSigDB

Evidence: ChEMBL activity

Targets (4):
- CYP2C19 (cytochrome P450 family 2 subfamily C member 19): AC50 2511.89 nM; Potency 2511.9 nM
- CYP2D6 (cytochrome P450 family 2 subfamily D member 6 (gene/pseudogene)): AC50 12589.2 nM; Potency 12589.3 nM
- CYP3A4 (cytochrome P450 family 3 subfamily A member 4): AC50 10000.0 nM; Potency 10000.0 nM
- HSD17B10 (hydroxysteroid 17-beta dehydrogenase 10): Potency 31622.8 nM
